# trehalose catabolic process (GO:0005993)

Organism: Drosophila melanogaster
Source: FlyEnrichr library GO Biological Process GeneRIF Predicted zscore
Set type: genes predicted for the term from their co-expression with genes already linked to it

Genes (102):
- tow (target of wingless)
- dlg1 (discs large 1)
- cmpy (crimpy)
- Amph (Amphiphysin)
- Actbeta (Activin-beta)
- mGluR (metabotropic Glutamate Receptor)
- shi (shibire)
- side (sidestep)
- Syt1 (Synaptotagmin 1)
- anchor (anchor)
- Rbp (RIM-binding protein)
- Alk (Anaplastic lymphoma kinase)
- Shal (Shaker cognate l)
- mei-P26 (meiotic P26)
- rg (rugose)
- Pdfr (Pigment-dispersing factor receptor)
- csw (corkscrew)
- Cds (CDP-diacylglycerol synthase)
- Snap25 (Synaptosomal-associated protein 25kDa)
- Cadps (Calcium-dependent secretion activator)
- fwe (flower)
- wit (wishful thinking)
- List (Lithium-inducible SLC6 transporter)
- Sik2 (Salt-inducible kinase 2)
- Octalpha2R (alpha2-adrenergic-like octopamine receptor)
- Atpalpha (Na pump alpha subunit)
- Pka-C1 (Protein kinase, cAMP-dependent, catalytic subunit 1)
- brp (bruchpilot)
- Lar (Leukocyte-antigen-related-like)
- jeb (jelly belly)
- eas (easily shocked)
- tau (tau)
- nSyb (neuronal Synaptobrevin)
- Rbfox1 (RNA-binding Fox protein 1)
- nwk (nervous wreck)
- Eip93F (Ecdysone-induced protein 93F)
- Tob (Transducer of ERBB2)
- sgg (shaggy)
- Aplip1 (APPL-interacting protein 1)
- stmA (stambha A)
- Syt4 (Synaptotagmin 4)
- Galphao (G protein alpha subunit o)
- rut (rutabaga)
- comt (comatose)
- cpo (couch potato)
- sNPF (short neuropeptide F precursor)
- Dap160 (Dynamin associated protein 160)
- lap (like-AP180)
- Irk2 (Inwardly rectifying potassium channel 2)
- 5-HT2B (5-hydroxytryptamine (serotonin) receptor 2B)
- Gfrl (Glial cell line-derived neurotrophic family receptor-like)
- Ace (Acetylcholine esterase)
- Nep4 (Neprilysin 4)
- SPR (Sex peptide receptor)
- unc-104 (uncoordinated-104)
- Nrx-1 (Neurexin 1)
- Cow (Carrier of Wingless)
- Nep3 (Neprilysin 3)
- LpR1 (Lipophorin receptor 1)
- ninaB (neither inactivation nor afterpotential B)
- Nlg3 (Neuroligin 3)
- Appl (beta amyloid protein precursor-like)
- gzl (godzilla E3 ubiquitin protein ligase)
- dnc (dunce)
- Rh7 (Rhodopsin 7)
- Hs3st-A (Heparan sulfate 3-O sulfotransferase-A)
- eIF4EHP (eukaryotic translation initiation factor 4E homologous protein)
- ps (pasilla)
- rdgB (retinal degeneration B)
- pHCl-1 (pH-sensitive chloride channel 1)
- Tusp (tusp)
- alphaSnap (alpha Soluble NSF attachment protein)
- Rab3 (Rab3)
- Dscam2 (Down syndrome cell adhesion molecule 2)
- Pde6 (Phosphodiesterase 6)
- miple1 (midkine and pleiotrophin 1)
- Lgr1 (Leucine-rich repeat-containing G protein-coupled receptor 1)
- futsch (futsch)
- Schip1 (Schwannomin interacting protein 1)
- norpA (no receptor potential A)
- bchs (blue cheese)
- Csas (CMP-sialic acid synthase)
- Lrp4 (LDL receptor related protein 4)
- slgA (sluggish A)
- TkR99D (Tachykinin-like receptor at 99D)
- wkd (whacked)
- CASK (CASK)
- Syn (Synapsin)
- Drep3 (DNA fragmentation factor-related protein 3)
- Ggamma1 (G protein gamma subunit 1)
- bdl (borderless)
- fred (friend of echinoid)
- CaMKII (Calcium/calmodulin-dependent protein kinase II)
- Pur-alpha (Purine-rich binding protein-alpha)
- Nlg2 (Neuroligin 2)
- cpx (complexin)
- cry (cryptochrome)
- Dop1R2 (Dopamine 1-like receptor 2)
- 2mit (2mit)
- Plc21C (Phospholipase C at 21C)
- Pdp1 (PAR-domain protein 1)
- Nep1 (Neprilysin 1)
